Organism: Homo sapiens
Source: Probes & Drugs

Targets (4):
- ALDH1A1 (aldehyde dehydrogenase 1 family member A1): biochemical pActivity 4.45
- IMPA1 (inositol monophosphatase 1): biochemical pActivity 4.65
- KDM4E (lysine demethylase 4E): biochemical pActivity 4.85
- MAPT (microtubule associated protein tau): biochemical pActivity 4.6

Compound: PD227613
